# PMC2654975__F1

Organism: Homo sapiens
Source: Harmonizome dataset PFOCR Pathway Figure Associations 2024
Set type: pathway
Association: protein-pathway associations extracted from figures in published literature
Measurement: association by literature curation

Down-regulation of the Notch Pathway in Human Airway Epithelium in Association with Smoking and Chronic Obstructive Pulmonary Disease (Pathway Figure Optical Character Recognition, )

Genes (47):
- ADAM10 (ADAM metallopeptidase domain 10)
- ADAM17 (ADAM metallopeptidase domain 17)
- AP2A2 (adaptor related protein complex 2 subunit alpha 2)
- APH1A (aph-1A gamma-secretase subunit)
- APH1B (aph-1B gamma-secretase subunit)
- DLL1 (delta like canonical Notch ligand 1)
- DLL3 (delta like canonical Notch ligand 3)
- DLL4 (delta like canonical Notch ligand 4)
- DNM1 (dynamin 1)
- DNM2 (dynamin 2)
- DNM3 (dynamin 3)
- DTX1 (deltex E3 ubiquitin ligase 1)
- DTX2 (deltex E3 ubiquitin ligase 2)
- FBXW7 (F-box and WD repeat domain containing 7)
- FURIN (furin, paired basic amino acid cleaving enzyme)
- HES1 (hes family bHLH transcription factor 1)
- HES2 (hes family bHLH transcription factor 2)
- HES5 (hes family bHLH transcription factor 5)
- HES6 (hes family bHLH transcription factor 6)
- HEY1 (hes related family bHLH transcription factor with YRPW motif 1)
- HEY2 (hes related family bHLH transcription factor with YRPW motif 2)
- HEYL (hes related family bHLH transcription factor with YRPW motif like)
- ITCH (itchy E3 ubiquitin protein ligase)
- JAG1 (jagged canonical Notch ligand 1)
- JAG2 (jagged canonical Notch ligand 2)
- LAG3 (lymphocyte activating 3)
- LFNG (LFNG O-fucosylpeptide 3-beta-N-acetylglucosaminyltransferase)
- MAML1 (mastermind like transcriptional coactivator 1)
- MAML2 (mastermind like transcriptional coactivator 2)
- MAML3 (mastermind like transcriptional coactivator 3)
- MIB1 (MIB E3 ubiquitin protein ligase 1)
- MIB2 (MIB E3 ubiquitin protein ligase 2)
- MSI1 (musashi RNA binding protein 1)
- MSI2 (musashi RNA binding protein 2)
- NCOR2 (nuclear receptor corepressor 2)
- NCSTN (nicastrin)
- NEDD4 (NEDD4 E3 ubiquitin protein ligase)
- NEURL2 (neuralized E3 ubiquitin protein ligase 2)
- NUMB (NUMB endocytic adaptor protein)
- POFUT1 (protein O-fucosyltransferase 1)
- POFUT2 (protein O-fucosyltransferase 2)
- PSEN1 (presenilin 1)
- PSEN2 (presenilin 2)
- PSENEN (presenilin enhancer, gamma-secretase subunit)
- RFNG (RFNG O-fucosylpeptide 3-beta-N-acetylglucosaminyltransferase)
- SIAH1 (siah E3 ubiquitin protein ligase 1)
- SPEN (spen family transcriptional repressor)

Study: PMC2654975
Link: https://pfocr.wikipathways.org/figures/PMC2654975__F1.html
